# postsynaptic density assembly

Organism: Mus musculus
Source: Gene Ontology annotations
Aspect: biological process
Evidence codes: IDA direct assay; IEA electronic annotation; IMP mutant phenotype; ISO sequence orthology

The aggregation, arrangement and bonding together of a set of components to form a postsynaptic density, a region that lies adjacent to the cytoplasmic face of the postsynaptic membrane at excitatory synapse.

Genes annotated directly (10):
- Shank3 (SH3 and multiple ankyrin repeat domains 3): involved in, IMP PMID:21423165
- C1ql2 (complement component 1, q subcomponent-like 2): involved in, IDA (occurs in glutamatergic synapse; occurs in hippocampal formation) PMID:27133466; IMP (occurs in glutamatergic synapse; occurs in hippocampal formation) PMID:27133466
- Nptx1 (neuronal pentraxin 1): involved in, ISO; IEA
- Slitrk3 (SLIT and NTRK-like family, member 3): acts upstream of or within, IMP PMID:29107521
- C1ql3 (C1q-like 3): involved in, IDA (occurs in glutamatergic synapse; occurs in hippocampal formation) PMID:27133466; IMP (occurs in glutamatergic synapse; occurs in hippocampal formation) PMID:27133466
- Csmd2 (CUB and Sushi multiple domains 2): involved in, IDA (occurs in glutamatergic synapse; occurs in hippocampal formation) PMID:31068362; IMP (occurs in glutamatergic synapse; occurs in hippocampal formation) PMID:31068362
- Ntrk3 (neurotrophic tyrosine kinase, receptor, type 3): involved in, ISO; IEA
- Reln (reelin): involved in, IMP (occurs in hippocampal neuron) PMID:21664258
- Nrxn3 (neurexin III): involved in, IDA (occurs in glutamatergic synapse; occurs in hippocampal formation) PMID:27133466; IMP (occurs in glutamatergic synapse; occurs in hippocampal formation) PMID:27133466; IEA
- Pten (phosphatase and tensin homolog): involved in, IMP PMID:18082964; IMP (occurs in cerebellar cortex; occurs in cerebellum; occurs in corpus callosum) PMID:18082964

Further genes annotated to more specific terms (4):
- Nrxn1 (neurexin I)
- Nlgn2 (neuroligin 2)
- Zdhhc12 (zinc finger, DHHC domain containing 12)
- Nrxn2 (neurexin II)

Identifier: GO:0097107
Synonyms: post synaptic density assembly; post-synaptic density assembly; PSD assembly
Parent terms: is a postsynaptic density organization; is a postsynaptic specialization assembly; part of excitatory synapse assembly
Child terms with annotated genes: gephyrin clustering involved in postsynaptic density assembly (6)
